Leydig cells, Testicle
Macaca fascicularis, singleCellBase

Subtypes: Immature leydig cells
Papers: Single-Cell RNA Sequencing of the Cynomolgus Macaque Testis Reveals Conserved Transcriptional Profiles during Mammalian Spermatogenesis
Tissue: Testicle

Markers, PMID 32795394 (1):
INHBA

Markers, PMID 32795394 (2):
INSL3, CYP11A1
